# PMC7871366 F3

Organism: Homo sapiens
Source: Enrichr library PFOCR Pathways 2023
Set type: genes read from a pathway figure of a published paper
Resource: https://pfocr.wikipathways.org/

Genes (49):
- AHR (aryl hydrocarbon receptor)
- ATG16L1 (autophagy related 16 like 1)
- BACH2 (BACH transcriptional regulator 2)
- CARD9 (caspase recruitment domain family member 9)
- CD28 (CD28 molecule)
- CEBPB (CCAAT enhancer binding protein beta)
- FCGR2A (Fc gamma receptor IIa)
- FCGR3
- GPR65 (G protein-coupled receptor 65)
- HGFAC (HGF activator)
- HNF4A (hepatocyte nuclear factor 4 alpha)
- IFIH1 (interferon induced with helicase C domain 1)
- IFNG (interferon gamma)
- IL12B (interleukin 12B)
- IL17RA (interleukin 17 receptor A)
- IL18RAP (interleukin 18 receptor accessory protein)
- IL22 (interleukin 22)
- IL22B
- IL23R (interleukin 23 receptor)
- IL2RA (interleukin 2 receptor subunit alpha)
- IL6ST (interleukin 6 cytokine family signal transducer)
- IRGM (immunity related GTPase M)
- IRGM2
- KEAP1 (kelch like ECH associated protein 1)
- LACC1 (laccase domain multifunctional purine nucleosidase 1)
- LRRK2 (leucine rich repeat kinase 2)
- MEFV (MEFV innate immunity regulator, pyrin)
- MST1 (macrophage stimulating 1)
- NCF4 (neutrophil cytosolic factor 4)
- NLRC4 (NLR family CARD domain containing 4)
- NLRP7 (NLR family pyrin domain containing 7)
- OSM (oncostatin M)
- PLA2G4A (phospholipase A2 group IVA)
- PRDM1 (PR/SET domain 1)
- PTGER4 (prostaglandin E receptor 4)
- PTPN22 (protein tyrosine phosphatase non-receptor type 22)
- RASGRP1 (RAS guanyl releasing protein 1)
- RIPK1 (receptor interacting serine/threonine kinase 1)
- RIPK2 (receptor interacting serine/threonine kinase 2)
- RNF186 (ring finger protein 186)
- SDF2L1 (stromal cell derived factor 2 like 1)
- SMAD3 (SMAD family member 3)
- STAT4 (signal transducer and activator of transcription 4)
- TAB2 (TGF-beta activated kinase 1 (MAP3K7) binding protein 2)
- TMEM258 (transmembrane protein 258)
- TNF (tumor necrosis factor)
- TNFAIP3 (TNF alpha induced protein 3)
- TRAF3IP2 (TRAF3 interacting protein 2)
- TYK2 (tyrosine kinase 2)

Study: PMC7871366
